Organism: Homo sapiens
Source: Harmonizome dataset HPO Gene-Disease Associations
Set type: phenotype
Association: gene-phenotype associations by mapping disease genes to disease phenotypes
Measurement: association by data aggregation

Genes (4):
FMR1, DHCR7, ARFGEF2, KAT6B

Set: periventricular gray matter heterotopia
A form of gray matter heterotopia were the mislocalized gray matter is typically located periventricularly, also sometimes called subependymal heterotopia. Periventricular means beside the ventricles. This is by far the most common location for heterotopia. Subependymal heterotopia present in a wide array of variations. There can be a small single node or a large number of nodes, can exist on either or both sides of the brain at any point along the higher ventricle margins, can be small or large, single or multiple, and can form a small node or a large wavy or curved mass. (Human Phenotype Ontology, HP_0007165)
Link: http://compbio.charite.de/hpoweb/showterm?id=HP:0007165
